FANCD2 (Homo sapiens): relations recorded in MSigDB transcription factor motif sets

FANCD2 has its expression controlled by CREB1; E2F1; E2F4; ELK1; ESRRA; SF1; TFDP1; TFDP2; ZIC1; ZIC2; ZIC3.